eye inflammation
Mus musculus (genes given as human orthologs), Harmonizome dataset MPO Gene-Phenotype Associations

an inflammation in the eye(s) (Experimental Factor Ontology, EFO_0005752)

Link: http://www.informatics.jax.org/searches/Phat.cgi?id=MP:0001851
Set type: phenotype
Association: gene-phenotype associations from phenotyping studies of knockout mice
Measurement: association by various assays depending on phenotype

Genes (55):
- ADAM17 (ADAM metallopeptidase domain 17)
- AIRE (autoimmune regulator)
- ATF2 (activating transcription factor 2)
- BMAL1 (basic helix-loop-helix ARNT like 1)
- CAMP (cathelicidin antimicrobial peptide)
- CD36 (CD36 molecule (CD36 blood group))
- CEBPE (CCAAT enhancer binding protein epsilon)
- CSTB (cystatin B)
- CTNNB1 (catenin beta 1)
- DSG3 (desmoglein 3)
- DST (dystonin)
- EDA (ectodysplasin A)
- FAS (Fas cell surface death receptor)
- FASLG (Fas ligand)
- FES (FES proto-oncogene, tyrosine kinase)
- FIGN (fidgetin, microtubule severing factor)
- FOXN1 (forkhead box N1)
- FOXP3 (forkhead box P3)
- HR (HR lysine demethylase and nuclear receptor corepressor)
- IL6ST (interleukin 6 cytokine family signal transducer)
- INHBB (inhibin subunit beta B)
- ITGB2 (integrin subunit beta 2)
- KCNA1 (potassium voltage-gated channel subfamily A member 1)
- KMT2E (lysine methyltransferase 2E (inactive))
- LGR4 (leucine rich repeat containing G protein-coupled receptor 4)
- LIMK2 (LIM domain kinase 2)
- MYH9 (myosin heavy chain 9)
- NFKBIZ (NFKB inhibitor zeta)
- NIPBL (NIPBL cohesin loading factor)
- NRTN (neurturin)
- ORAI1 (ORAI calcium release-activated calcium modulator 1)
- OSTM1 (osteoclastogenesis associated transmembrane protein 1)
- PLG (plasminogen)
- PPIA (peptidylprolyl isomerase A)
- PSIP1 (PC4 and SRSF1 interacting protein 1)
- PXDN (peroxidasin)
- RAD23B (RAD23 nucleotide excision repair protein B)
- ROCK1 (Rho associated coiled-coil containing protein kinase 1)
- SELE (selectin E)
- SELP (selectin P)
- SFTPC (surfactant protein C)
- SH3BP2 (SH3 domain binding protein 2)
- SNAI2 (snail family transcriptional repressor 2)
- SOCS1 (suppressor of cytokine signaling 1)
- SPARC (secreted protein acidic and cysteine rich)
- SYNE1 (spectrin repeat containing nuclear envelope protein 1)
- TDRD7 (tudor domain containing 7)
- TGFA (transforming growth factor alpha)
- TGFB1 (transforming growth factor beta 1)
- TMEM79 (transmembrane protein 79)
- TOM1L2 (target of myb1 like 2 membrane trafficking protein)
- TP73 (tumor protein p73)
- TRAF3IP2 (TRAF3 interacting protein 2)
- UBE3B (ubiquitin protein ligase E3B)
- ZFP36 (ZFP36 zinc finger CCCH-type)
